# heterochromatin formation

Organism: Canis lupus familiaris
Source: Gene Ontology annotations
Aspect: biological process
Evidence codes: IBA biological aspect of ancestor; IEA electronic annotation

An epigenetic gene silencing mechanism in which chromatin is compacted into heterochromatin, resulting in a chromatin conformation refractory to transcription. This process starts with heterochromatin nucleation, its spreading, and ends with heterochromatin boundary formation.

Genes annotated directly: involved in, IBA (24):
- A0A8I3NZV6
- A0A8I3PLP3
- A0A8I3PWQ3
- A0A8I3Q3X7
- A0A8I3S8M0
- BAZ2B (bromodomain adjacent to zinc finger domain 2B)
- H2AC1 (H2A clustered histone 1)
- H2AC13 (H2A clustered histone 13)
- H2AC14 (H2A clustered histone 14)
- H2AC15 (H2A clustered histone 15)
- H2AC16 (H2A clustered histone 16)
- H2AC19 (H2A clustered histone 19)
- H2AC21 (H2A clustered histone 21)
- H2AC25 (H2A clustered histone 25)
- H2AC4 (H2A clustered histone 4)
- H2AC6 (H2A clustered histone 6)
- H2AC9 (H2A clustered histone 9)
- H2AJ (H2A.J histone)
- H2AX (H2A.X variant histone)
- LOC119864623 (chromobox protein homolog 3-like)
- MACROH2A1 (macroH2A.1 histone)
- MACROH2A2 (macroH2A.2 histone)
- SMARCA5 (SWI/SNF related, matrix associated, actin dependent regulator of chromatin, subfamily a, member 5)
- SMARCAD1 (SWI/SNF-related, matrix-associated actin-dependent regulator of chromatin, subfamily a, containing DEAD/H box 1)

Genes annotated directly: involved in, IBA; IEA (10):
CBX1, CBX5, EZH1, EZH2, HDAC1, HDAC2, HDAC8, LMNA, LMNB1, LMNB2

Genes annotated directly: involved in, IEA (10):
BAHD1, DOT1L, H1-0, HMGB1, KMT2D, POLE3, SIN3A, SPTY2D1, TNP1, UHRF1

Complexes and other annotated entities (1):
- familiaris HOX transcript antisense RNA (HOTAIR): involved in, IEA

Further genes annotated to more specific terms (55):
A0A8I3PKA5, ARB2A, ATRX, BEND3, C19orf84, CDYL, CENPV, DAXX, DNMT1, DNMT3A, DNMT3L, EHMT2, FKBP6, HAT1, HDAC3, HELLS, HNRNPK, JARID2, KAT8, LBR, LOC491808, LRIF1, MBD1, MBD2, MBD3,
MBD3L1, METTL3, MPHOSPH8, NRDE2, PIWIL2, PPM1D, RBM15, RBM15B, RIF1, RLIM, RRP8, SETDB1, SIRT1, SIRT6, SMCHD1, SMYD5, SPEN, SPOCD1, SUV39H1, SUV39H2, SUZ12, TASOR, TDRD1, TDRD5, TDRD9,
TNRC18, TRIM28, UBR5, ZNF512, ZNFX1

Identifier: GO:0031507
Synonyms: chromatin silencing; chromatin-mediated silencing; establishment of heterochromatin architecture; heterochromatin assembly
Parent terms: is a cellular component assembly; is a negative regulation of gene expression, epigenetic; is a heterochromatin organization
Child terms with annotated genes: dosage compensation by inactivation of X chromosome (13); regulatory ncRNA-mediated heterochromatin formation (16); heterochromatin boundary formation (1); facultative heterochromatin formation (4); constitutive heterochromatin formation (38)
